# PMC3464734 F2

Organism: Homo sapiens
Source: Enrichr library PFOCR Pathways 2023
Set type: genes read from a pathway figure of a published paper
Resource: https://pfocr.wikipathways.org/

Genes (41):
TRAF6, JUN, IRAK1, ATF2, TLR4, NFKB2, TLR9, MAVS, TLR7, RELB, IFNB1, MYD88, OAS1A, ZBP1, RELA, REL, TNFSF10, IK, TIRAP, IFIH1, OAS1, IRF3, IRF7, MAPK8, CXCL10,
IRAK4, STAT2, NFKBIA, RSAD2, IRF9, RIGI, ISG15, IKBKE, EIF2AK2, MAPK14, OAS1G, SOCS3, NFKB1, PIK3R1, ISG20, TRAF3

Study: PMC3464734
